ocellus
Drosophila melanogaster, Alliance of Genome Resources curated wild-type expression

A simple visual organ on the top of the adult head (Jean-Guillaume and Kumar, 2022). There are three of these per head, arranged in a triangle with one on the midline and the others slightly posterior and lateral (Jean-Guillaume and Kumar, 2022). They develop from the eye discs (Jean-Guillaume and Kumar, 2022).

Identifier: FBbt:00004505
Parent terms: is a photoreceptor; is a external sensillum; is a adult head sensillum; part of ocellar triangle
Child terms with annotated genes: ocellus lens (1)

Genes expressed here (34):
- tim (timeless): (adult stage, immunohistochemistry) PMID:10842219; (adult stage, in situ reporter) PMID:10842219
- SERCA (Sarco/endoplasmic reticulum Ca(2+)-ATPase): (adult stage, RNA in situ) PMID:7575407
- slp1 (sloppy paired 1): (adult stage, in situ reporter)
- Eaat2 (Excitatory amino acid transporter 2): (adult stage, northern) PMID:9989583
- boss (bride of sevenless): (pupal stage, protein expression) PMID:1857416
- Xport-A (exit protein of rhodopsin and TRP A): (adult stage, immunohistochemistry) PMID:22099462
- ato (atonal): (third instar larval stage, RNA in situ) PMID:9716538; (third instar larval stage, in situ reporter) PMID:9716538
- so (sine oculis): (adult stage, immunohistochemistry) PMID:7896096
- Crys (Crystallin): (adult stage, in situ reporter) PMID:19718746; (pupal stage, northern) PMID:10049575
- trol (terribly reduced optic lobes): (larval stage, RNA in situ) PMID:10824099
- trp (transient receptor potential): (adult stage, RNA in situ) PMID:3933112
- mir-210 (mir-210 stem loop): (adult stage, in situ reporter) PMID:30670478
- Oct-TyrR (Octopamine-Tyramine receptor): (adult stage, in situ reporter) PMID:25743690
- elav (embryonic lethal abnormal vision): (pupal stage P5(i), immunohistochemistry) PMID:1716300; (pupal stage P7, immunohistochemistry) PMID:1716300; 6 more
- neur (neuralized): (third instar larval stage, in situ reporter) PMID:7479828; (third instar larval stage, in situ reporter)
- Nrt (Neurotactin): (pupal stage, protein expression) PMID:9491984
- Nrg (Neuroglian): (prepupal stage P4, immunohistochemistry) PMID:15607949; (prepupal stage P3, immunohistochemistry) PMID:15607949; 2 more
- dve (defective proventriculus): (third instar larval stage, in situ reporter) PMID:26769100
- rdgC (retinal degeneration C): (adult stage, immunohistochemistry) PMID:1316807
- inaC (inactivation no afterpotential C): (adult stage, immunohistochemistry) PMID:1962207; (adult stage, northern) PMID:2720775
- Cpn (Calphotin): (larval stage, immunohistochemistry) PMID:8434015; (adult stage, RNA in situ) PMID:8094559; 2 more
- js (jiangshi): (adult stage, in situ reporter) PMID:35595239
- gl (glass): (third instar larval stage, immunohistochemistry) PMID:8187644; (P-stage, immunohistochemistry) PMID:8187644
- Galphaq (G protein alpha subunit q): (adult stage, northern) PMID:2125225; (adult stage, immunohistochemistry) PMID:7946351; 1 more
- inaD (inactivation no afterpotential D): (adult stage, immunohistochemistry) PMID:7826638
- per (period): (adult stage, in situ reporter) PMID:10842219; (adult stage, immunohistochemistry) PMID:10842219; 2 more
- norpA (no receptor potential A): (adult stage, western) PMID:8340420
- hth (homothorax): (third instar larval stage, immunohistochemistry) PMID:9450936; (third instar larval stage, RNA in situ) PMID:9450936; 1 more
- Fas2 (Fasciclin 2): (prepupal stage P3, immunohistochemistry) PMID:15607949; (prepupal stage P2, immunohistochemistry) PMID:15607949; 2 more
- Rh2 (Rhodopsin 2): (third instar larval stage, in situ reporter) PMID:26769100; (adult stage, RNA in situ) PMID:2968518
- Arr1 (Arrestin 1): (adult stage, RNA in situ) PMID:1689056
- oc (ocelliless): (pupal stage, in situ reporter) PMID:8575625
- kek1 (kekkon 1): (larval stage, in situ reporter) PMID:8812109
- Cds (CDP-diacylglycerol synthase): (adult stage, western) PMID:7816135
